Organism: Saccharomyces cerevisiae S288C
Source: Gene Ontology annotations
Aspect: molecular function
Evidence codes: IBA biological aspect of ancestor; IDA direct assay; IEA electronic annotation

Genes annotated directly (2):
- YND1 (apyrase): enables, IBA
- GDA1 (guanosine diphosphatase): enables, IDA PMID:7506254; IEA; IBA

GO term: GDP phosphatase activity
Catalysis of the reaction: GDP + H2O = GMP + phosphate.
Identifier: GO:0004382
Synonyms: guanosine diphosphatase activity; guanosine-diphosphatase activity
Parent terms: is a nucleoside diphosphate phosphatase activity
